Organism: Dictyostelium discoideum
Source: Gene Ontology annotations
Aspect: cellular component
Evidence codes: IBA biological aspect of ancestor; IDA direct assay; IEA electronic annotation; ISS sequence or structural similarity

Genes annotated directly (7):
- ap2s1 (adaptor-related protein complex 2, sigma 1 subunit): part of, IDA PMID:22992464; IEA
- ap1b1 (adaptor-related protein complex 1, beta 1 subunit): part of, IDA PMID:22050483; IDA PMID:22992464
- ap2a1-2 (adaptor-related protein complex 2, alpha subunit): part of, IDA PMID:22992464; IEA; IBA
- apm2: part of, IDA PMID:22992464; IBA; ISS PMID:8996086
- epnA (hypothetical protein): part of, IDA PMID:18827012
- ap2a1-1 (adaptor-related protein complex 2, alpha subunit): part of, IDA PMID:22992464; IEA; IBA
- DDB_G0287325 (hypothetical protein): part of, IDA PMID:22992464

GO term: AP-2 adaptor complex
A heterotetrameric AP-type membrane coat adaptor complex that consists of alpha, beta2, mu2 and sigma2 subunits, and links clathrin to the membrane surface of a vesicle, and the cargo receptors during receptor/clathrin mediated endocytosis. Vesicles with AP-2-containing coats are normally found primarily near the plasma membrane, on endocytic vesicles. In at least humans, the AP-2 complex can be heterogeneric due to the existence of multiple subunit isoforms encoded by different alpha genes (alphaA and alphaC).
Identifier: GO:0030122
Synonyms: HA2; HA2 clathrin adaptor
Parent terms: is a clathrin adaptor complex; is a plasma membrane protein complex; part of clathrin coat of endocytic vesicle; part of clathrin coat of coated pit
